# primary ciliary dyskinesia 38

Organism: Homo sapiens
Source: Rat Genome Database disease ontology annotations
Evidence codes: IAGP association of genotype and phenotype

A primary ciliary dyskinesia characterized by significant loss of both the inner and outer dynein arms, chronic airway disease, recurrent sinopulmonary infections, and laterality defects in about half of patients that has material basis in homozygous or compound heterozygous mutation in the CFAP300 gene on chromosome 11q22.1.

Genes annotated directly (1):
- CFAP300 (cilia and flagella associated protein 300): IAGP from ClinVar; IAGP from OMIM; IAGP from ClinVar PMID:25741868; 1 more

Identifier: DOID:0111852
Synonyms: CFAP300-RELATED CONDITION; CILD38; primary ciliary dyskinesia 38 with or without situs inversus
Parent terms: is a autosomal recessive disease; is a primary ciliary dyskinesia
